Organism: Danio rerio
Source: Alliance of Genome Resources disease annotations
Evidence codes: IEA electronic annotation

Associated genes (2):
- glsa (glutaminase a): implicated via orthology, IEA based on GLS (Hsa)
- glsb (glutaminase b): implicated via orthology, IEA based on GLS (Hsa)

Disease: CASGID syndrome
A syndrome characterized by an elevated glutamate to glutamine ratio and impaired intellectual development with the variable features of infantile cataract, skin abnormalities, seizures, and progressive spastic quadriplegia that has material basis in heterozygous mutation in the GLS gene, which encodes glutaminase, on chromosome 2q32.
Identifier: DOID:0061156
Synonyms: CASGID; infantile cataract, skin abnormalities, glutamate excess, and impaired intellectual development
Parent terms: is a autosomal dominant disease; is a intellectual disability; is a syndrome; is a cataract; is a Skin Abnormalities; is a amino acid metabolic disorder
